primary ovarian insufficiency 11
Homo sapiens, Alliance of Genome Resources disease annotations

A primary ovarian insufficiency that is characterized by secondary amenorrhea and hypergonadotropic ovarian insufficiency, with elevated serum follicle-stimulating hormone levels before age 40 years and that has material basis in heterozygous mutation in the ERCC6 gene on chromosome 10q11.

Identifier: DOID:0080868
Synonyms: POF11; premature ovarian failure 11
Parent terms: is a autosomal dominant disease; is a primary ovarian insufficiency
Evidence codes: IAGP association of genotype and phenotype

Associated genes (1):
- ERCC6 (ERCC excision repair 6, chromatin remodeling factor): implicated, IAGP
